# ICD10:Q79

Organism: Homo sapiens
Source: DISEASES (Jensen lab), knowledge channel; confidence from 1 to 5

Genes annotated directly (1):
- THBS2 (thrombospondin 2): confidence 4, UniProtKB-KW

Genes annotated directly: confidence 5, MedlinePlus | confidence 4, UniProtKB-KW (17):
ADAMTS2, COL3A1, B4GALT7, B3GALT6, COL5A1, FKBP14, CHST14, C1R, COL5A2, SLC39A13, COL1A2, DSE, AEBP1, COL1A1, C1S, TNXB, PLOD1

Genes annotated directly: confidence 5, MedlinePlus (5):
ZNF469 GATA4 PRDM5 COL12A1 ZFPM2
